positive regulation of protein polyubiquitination (GO:1902916)
Mus musculus, miEAA, GO Annotations indirect mature

microRNAs (12):
mmu-miR-122-5p, mmu-miR-124-3p, mmu-miR-15a-5p, mmu-miR-15b-5p, mmu-miR-16-5p, mmu-miR-1906, mmu-miR-1907, mmu-miR-195a-5p, mmu-miR-24-3p, mmu-miR-322-5p, mmu-miR-497a-5p, mmu-miR-543-3p
